Organism: Homo sapiens
Source: Enrichr library Cancer Cell Line Encyclopedia
Set type: genes highly expressed in a cancer cell line relative to other lines
Resource: https://portals.broadinstitute.org/ccle/home

Genes (94):
LOC100507410 OSR1 LOC100505576 HAND2 DACT3 LOC100505727 DCX GAP43 LAMP5 HAND2-AS1 FOXR2 PHYHIPL KCNAB1 ESRRG NNAT PLXNA4 MFAP4 ADAM22 SHD RPH3A GNG8 PAPPA SMIM43 POPDC2 LOC100506108
TLX2 SMAD9 LRRN3 TCEAL7 LOC441601 GALNT15 SLC6A2 MAB21L1 RNF112 SYT4 FLJ45983 C7 SLC5A7 DBH ST6GALNAC3 VIP PRRX1 PLCL1 HAND1 LOC100507525 STMN2 GRM7 PLPPR4 OPRM1 GUCA1A
SERPINB7 SULT1E1 TFAP2B TNFSF4 DKK2 RAPGEF4 SORCS1 SULT1B1 SIX3 FEV MMP3 SLC38A4 MARCHF11 PHOX2B THSD7A SLC18A1 PPEF1 RGS5 CHRNA3 ADAMTS9 SLC27A6 STMN4 ARHGAP36 FBXL21P LMO1
TENM4 PLCXD3 FAM163A ADAMTSL1 HPCAL4 CCDC85A COLEC11 POSTN TRBV25-1 TVP23A PRSS12 TMOD1 VAT1L RET FGF14 PLPPR5 NSG2 ELAVL4 PHOX2A

Gene set: SKNSH AUTONOMIC GANGLIA
